PAX5 (paired box 5)
Homo sapiens, ChEA3 tissue library, innate immunity

Content: genes co-expressed with the factor in samples of this tissue

Co-expressed genes (300):
IGHM, RPL18AP15, SEC14L3, FOXI3, DCDC1, CHMP1B2P, C2CD4A, NAPSA, SLC30A2, ZNF599, IGHJ4, DYNC1I1, PATE2, PNLIPP1, CYP2B6, RPL9P3, CD79B, SNX29P2, BTBD7P1, C12orf42, RP11-551L14.4, CCDC198, RPS2P45, RP11-680E19.1, GLYATL1P2,
WNT7B, GGNBP1, RPL5P3, RP11-177B4.1, IGKJ4, CTCFL, CABP4, RFT1, BNIP3P28, RTKN2, CCDC192, TINAGL1, SLC7A13, LPIN3, LY9, S1PR1, AC129492.1, RP11-163E9.1, PATL2, CLDN10, KATNAL2, TMEM40, ZDHHC23, MARK2P4, IGKJ3,
IGKJ5, GALNTL5, RP11-217O12.1, GVQW1, SIPA1L3, MYPN, RPL21P33, IGKC, SULT1E1, CTD-2192J16.17, BARX2, C8orf44, AC007326.1, CXCR5, RP11-367G18.2, TNFRSF13C, CYP27C1, GOLGA8F, GLYATL1, PRELID2, LDHAL6A, ASB4, MIXL1, AKAP19, RP11-34P1.1,
FBLN7, AC026248.1, IGKV3OR2-268, ANXA13, CNGA1, TENT5C, ACOXL, MTRNR2L13, FGF22, SLC38A3, RP11-889L3.1, ARHGAP24, ST6GAL1, SCTR, IGLV2-14, RP11-648O15.1, TMPRSS11B, TERB2, IGHV1-18, NEIL1, GOLGA8G, MS4A10, ZSCAN12, RP11-320P11.1, BUD13P1,
RP11-115M14.1, RP11-162I7.2, BRI3P1, ACNATP, GDA, RP11-712B9.5, RP11-78F17.3, ATP6V0CP3, OR5C1, OR10V3P, SLC38A8, RP11-662B19.1, CH17-39B16.5, UNGP3, RP11-294C11.5, CTD-2290P7.1, RP11-252A24.8, MED28P7, AC114812.9, RP11-68I18.2, PDE6A, RP11-362I1.2, TAS2R50, DEFB108B, ZNF300P1,
RP11-732A19.1, AL022578.1, ZNF415P1, RP11-335F8.2, CD79A, RP11-727A23.8, TRIM80P, ZNF626, SMPD4P1, RP11-388G3.1, PRKCZ, HMGN2P19, MSMP, CCDC33, RP11-754I20.3, AC004980.10, RPS6P20, MEIOC, DCHS2, RP11-1H15.1, UBA52P6, RP11-113A11.1, RASSF6, GPR83, AC096921.2,
AC012454.4, IGLL5, RANBP17, IGHV5-78, FYB2, CTD-2158P22.1, CCDC38, RDH16, AL365202.1, COA1, EIF4BP5, SLC13A4, PAEP, AC013474.4, HNF4A, ABCB4, DIPK2B, AC017035.2, RPL36AP26, ZNF98, ACSM3, RP11-44M6.3, CTD-2206N4.4, OAZ3, LPAL2,
LMO7DN, ADH7, RPS3P7, CYP3A43, TOMM20P4, RPS18P6, AZGP1, BBIP1, RP11-226E21.4, AP1G2, CICP7, SHISAL2A, ROCK1P1, PLA2G4D, LGI1, HMGN2P20, SPDYE17, HNRNPA3P7, RPL21P129, RP13-488H8.1, KLHL14, CD160, RPSAP21, RP11-452D2.2, NOX4,
CH17-472G23.2, C1orf210, PGF, MS4A1, RP11-429P3.2, GLRA1, CORIN, CCDC171, KIF19, LGALS9DP, XXBAC-B33L19.15, BANK1, ZBED8L, CTD-2102P23.1, RP11-147I3.1, EYS, PROX2, EFCAB6, ENPP7P8, CATSPER2P1, VRTN, RP11-313J2.1, ABCA17P, CTD-2026D20.3, ZMYM1,
LIPE, LRRC74B, MTND5P9, RNF222, DDX50P1, CCT7P1, CTA-313A17.2, SLC34A2, GTF2IP14, NRIP2, SYNE2, CSNK1G2P1, UGT2B4, RP11-7G12.1, CPLX4, ALKAL2, KHDC1, AC233755.2, SEMA4D, AC011933.2, AC107081.1, AC009967.3, IARS2P1, POU5F2, RP11-351I24.3,
MRPS18AP1, FKBP9P1, FXYD7, RP11-266K4.1, C2orf15, CCDC32, ITGB3BP, IGHV1-69, LRRC10, SYNE4, ZNF33B, TPTE2P2, LINC00674, AC016582.2, SCML4, GALNT15, KLK7, ENPP6, IGHD, EEF1DP1, CTC-559E9.6, AC016142.1, AC104981.1, AL133335.1, ACSM2A,
RAD9B, CH17-39B16.1, C4BPB, CCL16, RPSAP39, RP11-796G6.1, RP11-218F4.2, TMCO4, RIMKLA, MOBP, RP11-193E15.4, AC073465.3, C14orf93, SLC30A10, RP3-499B10.3, ST13P4, CD37, ZBTB24, ZG16, TECRL, AC009961.5, ODAD2, IGLC1, IGHV3-20, CNGA3
